# substantia nigra

Organism: Rattus norvegicus
Source: TISSUES (Jensen lab), knowledge channel; confidence from 1 to 5
Aspect: BrendaTissueOBO

The substantia nigra is located in the mesencephalon (mid brain) region of the brain. It is part of the basal ganglia.

Genes annotated directly (1):
- Atn1 (atrophin 1): confidence 4, UniProtKB-RC

Identifier: BTO:0000143
Parent terms: part of midbrain; part of basal ganglion
